Organism: Homo sapiens
Source: Gene Ontology annotations
Aspect: molecular function
Evidence codes: IMP mutant phenotype

Genes annotated directly (1):
- PIGZ (phosphatidylinositol glycan anchor biosynthesis class Z (Gwada blood group)): enables, IMP PMID:15208306

GO term: dol-P-Man:Man(3)GlcN-acyl-PI alpha-1,2-mannosyltransferase activity
Catalysis of the transfer of an alpha-D-mannosyl residue from dolichol-P-mannose to Man(3)-GlcN-acyl-PI, forming an alpha-(1->2)-D-mannosyl-D-mannose linkage. This transfers a fourth mannose to the GPI precursor, which is only present in some organisms/cell types.
Identifier: GO:0120565
Synonyms: glycosylphosphatidylinositol-mannosyltransferase IV activity; GPI-MT-IV activity
Parent terms: is a alpha-1,2-mannosyltransferase activity; is a GPI mannosyltransferase activity
